GO term: fructose catabolic process
Species: Sus scrofa
Database: Gene Ontology annotations
Description: The chemical reactions and pathways resulting in the breakdown of fructose, the ketohexose arabino-2-hexulose.
Identifier: GO:0006001
Synonyms: fructose breakdown; fructose catabolism; fructose degradation
Parent terms: is a fructose metabolic process; is a hexose catabolic process
Aspect: biological process
Evidence codes: IEA electronic annotation

Genes annotated directly (1):
- TKFC (triokinase and FMN cyclase): involved in, IEA
